Laryngopharyngeal Reflux
Homo sapiens, Harmonizome dataset DisGeNET Gene-Disease Associations

Link: https://www.disgenet.org/browser/0/1/0/C1168250
Set type: disease
Association: gene-disease associations curated from genetic association studies
Measurement: genetic association by data aggregation from genome-wide association and other genetic association studies

Genes (21):
ATP12A, ATP4A, CA3, CXCL8, FGF2, HRH2, HSPA4, IL1A, IL1B, IL6, MMP7, MT-CO2, MUC5AC, NT5E, PGA3, PGA4, PGA5, PTGS2, TGFB1, TNF, VEGFA
